Disease: Urination Disorders
Species: Rattus norvegicus
Database: Rat Genome Database disease ontology annotations
Description: Abnormalities in the process of URINE voiding, including bladder control, frequency of URINATION, as well as the volume and composition of URINE.
Identifier: DOID:9003919
Synonyms: Urination Disorder
Parent terms: is a urinary system disease
Child terms with annotated genes: anuria (6); proteinuria (356); Hematuria (39); Urinary Retention (5); Glycosuria (10); Polyuria (23); Phosphaturia (1); Urinary Incontinence (45); Enuresis (22); Oliguria (4)
Further genes annotated only to more specific terms: 460
Evidence codes: IDA direct assay; IMP mutant phenotype; ISO sequence orthology

Genes annotated directly (9):
- Gfap (glial fibrillary acidic protein): IMP PMID:21250919
- Vim (vimentin): IMP PMID:21250919
- Ttpa (alpha tocopherol transfer protein): ISO from CTD PMID:10896705
- Esr2 (estrogen receptor 2): treatment, IDA PMID:24259512
- Nppa (natriuretic peptide A): ISO from CTD PMID:8318687
- Htr2a (5-hydroxytryptamine receptor 2A): treatment, IDA PMID:25822577
- Esr1 (estrogen receptor 1): treatment, IDA PMID:24259512
- Trpv4 (transient receptor potential cation channel, subfamily V, member 4): ISO from CTD PMID:20956320
- Nos1 (nitric oxide synthase 1): ISO from CTD PMID:9142130
